Gene list: cxcl10
Species: Homo sapiens
Database: Harmonizome dataset GeneRIF Biological Term Annotations
Description: chemokine (C-X-C motif) ligand 10. This antimicrobial gene encodes a chemokine of the CXC subfamily and ligand for the receptor CXCR3. Binding of this protein to CXCR3 results in pleiotropic effects, including stimulation of monocytes, natural killer and T-cell migration, and modulation of adhesion molecule expression. [provided by RefSeq, Sep 2014] (NCBI Entrez Gene Database, 3627)
Set type: biological term
Association: gene-biological term associations from literature-supported statements describing functions of genes
Measurement: association by literature curation

Genes (78):
APEX1 ATF6 C3 C4B CCL17 CCL2 CCL20 CCL22 CCL27 CCL5 CCL8 CCR2 CCR5 CD163 CREBBP CRP CXCL1 CXCL10 CXCL11 CXCL12 CXCL13 CXCL2 CXCL8 CXCL9 CXCR3
CXCR4 DPP8 FURIN GBP1 HADHAP1 HLA-B HMOX1 HPSE HRAS ICAM1 IFI27 IFIH1 IFNA1 IFNA2 IFNB1 IFNG IL10 IL17A IL18 IL1A IL1B IL27 IL4 IL5 IL6
IL7 IRF1 IRF3 KLK3 MAP2K1 MAP3K14 MAPK14 MMP2 MMP9 NFKB1 NR1H3 OAS1 ORMDL3 PF4 PPARG PRMT5 RBPJ RELA RIGI S100A9 SELL SNCA STAT1 TLR2 TLR3
TLR4 TNF TNFSF11
